Organism: Drosophila melanogaster
Source: Alliance of Genome Resources disease annotations
Evidence codes: IEA electronic annotation

Associated genes (1):
- CG1103 (uncharacterized protein): implicated via orthology, IEA based on CLRN1 (Hsa), Clrn1 (Mmu), clrn1 (Dre)

Disease: Usher syndrome type 3A
An Usher syndrome type 3 that has material basis in homozygous or compound heterozygous mutation in the CLRN1 gene on chromosome 3q25.
Identifier: DOID:0110841
Synonyms: USH3A; Usher syndrome type IIIA
Parent terms: is a Usher syndrome type 3
